Phenotype: abnormal ribbon synapse morphology
Species: Mus musculus
Database: Mouse Genome Informatics, Mammalian Phenotype annotations of single-gene genotypes
Description: any structural anomaly in a synapse characterized by an electron-dense ribbon, lamella (bar) or spherical body in the presynaptic process cytoplasm
Identifier: MP:0020359
Parent terms: is a abnormal synapse morphology

Genes whose perturbation gives this phenotype (4):
- Clrn1 (clarin 1): Clrn1<tm1.2Ugpa>/Clrn1<tm1.2Ugpa> PMID:29985171
- Ror1 (receptor tyrosine kinase-like orphan receptor 1): Ror1<tm1Ymi>/Ror1<tm1Ymi> PMID:27162350
- Pknox2 (Pbx/knotted 1 homeobox 2): Pknox2<em1Lff>/Pknox2<em1Lff> PMID:37247388
- Yap1 (yes-associated protein 1): Yap1<tm1.1Hmc>/Yap1<+> PMID:32801350
